Relations of Homo sapiens ZBTB22 in curated interaction databases, through Pathway Commons

ZBTB22 interacts with AP4M1 (IntAct/BioGRID) [PMID 21988832]; CCDC13 (IntAct/BioGRID) [PMID 32296183]; DNAJA3 (IntAct/BioGRID/HPRD) [PMID 16189514]; EGFR (BioGRID) [PMID 28065597]; FXR2 (IntAct/BioGRID) [PMID 25416956]; GABARAPL1 (IntAct/BioGRID) [PMID 32296183]; GAS8 (IntAct/BioGRID) [PMID 32296183]; GATA1 (IntAct/BioGRID) [PMID 20211142]; MCRS1 (IntAct/BioGRID) [PMID 25416956, 32296183]; MEMO1 (IntAct/BioGRID) [PMID 32296183]; MLLT6 (IntAct/BioGRID) [PMID 25416956]; PIN1 (IntAct/BioGRID) [PMID 25416956]; RBM39 (IntAct/BioGRID) [PMID 25416956]; TCEA2 (IntAct/BioGRID) [PMID 32296183]; UBQLN4 (IntAct/BioGRID/HPRD) [PMID 16169070]; VAPA (IntAct/BioGRID) [PMID 25416956, 32296183]; VAPB (IntAct/BioGRID) [PMID 32296183]; ZBTB7A (IntAct/DIP) [PMID 26816381].